Phenotype: Reduced cellular cobalamin uptake
Species: Homo sapiens
Database: Human Phenotype Ontology gene annotations
Description: Diminished ability of cells to transport cobalamine from the extracellular space to the cytoplasm.
Identifier: HP:0034985
Parent terms: is a Abnormal cellular physiology

Genes with this phenotype in their diseases (1):
- CD320 (CD320 molecule): methylmalonic acidemia due to transcobalamin receptor defect (OMIM:613646, 4/4)
